GO term: protein serine kinase activity
Species: Homo sapiens
Database: Gene Ontology annotations
Description: Catalysis of the reactions: ATP + protein serine = ADP + protein serine phosphate.
Identifier: GO:0106310
Synonyms: protein-serine kinase activity
Parent terms: is a protein kinase activity
Aspect: molecular function
Evidence codes: EXP inferred from experiment; IDA direct assay; IEA electronic annotation; IGI genetic interaction; IMP mutant phenotype; ISS sequence or structural similarity; TAS traceable author statement

Genes annotated directly (170):
- AKT1: enables, EXP PMID:12172553; EXP PMID:15861136; EXP PMID:16139227; IDA PMID:23431171; 7 more
- ALPK1: enables, EXP PMID:27169898; EXP PMID:30111836; IEA
- ATM (ATM serine/threonine kinase): enables, EXP PMID:15448695; EXP PMID:15790808; EXP PMID:16858402; EXP PMID:26240375; 9 more
- ATR: enables, EXP PMID:23273981; EXP PMID:27723717; EXP PMID:27723720; EXP PMID:37788673; 2 more
- AURKA: enables, EXP PMID:12237287; EXP PMID:16337122; EXP PMID:19140666; EXP PMID:19402633; 4 more
- AURKB: enables, EXP PMID:11784863; EXP PMID:11856369; EXP PMID:21511733; EXP PMID:25666058; 3 more
- BCKDK: enables, EXP PMID:24449431; EXP PMID:29779826; IEA
- BCR: enables, EXP PMID:1657398; IEA
- BMP2K (BMP2 inducible kinase): enables, EXP PMID:26853940; IEA
- BRAF: enables, EXP PMID:21441910; EXP PMID:29433126; IEA
- CAMK2A: enables, EXP PMID:23805378; EXP PMID:40281343; ISS; IEA
- CAMK2B: enables, EXP PMID:31930741; IEA
- CAMK2G: enables, TAS; IEA
- CASK: enables, EXP PMID:18423203; IEA
- CDC42BPA: enables, EXP PMID:9092543; IEA
- CDC42BPG: enables, EXP PMID:15194684; IEA
- CDC7: enables, EXP PMID:27401717; IEA
- CDK1: enables, EXP PMID:19202191; EXP PMID:2188730; EXP PMID:23355470; EXP PMID:2344612; 3 more
- CDK11A: enables, EXP PMID:12501247; IEA
- CDK11B: enables, EXP PMID:12501247; IEA
- CDK15: enables, EXP PMID:24866247; IEA
- CDK16: enables, EXP PMID:22184064; EXP PMID:22796189; EXP PMID:22798068; IEA
- CDK2: enables, EXP PMID:1396589; EXP PMID:24670654; EXP PMID:24728993; EXP PMID:28216226; 3 more
- CDK4: enables, EXP PMID:9106657; IEA
- CDK7 (cyclin dependent kinase 7): enables, EXP PMID:20360007; EXP PMID:9372954; EXP PMID:9840937; IEA
- CDK9: enables, EXP PMID:12037670; EXP PMID:20980437; EXP PMID:28539972; EXP PMID:29335245; 1 more
- CHEK1: enables, EXP PMID:10673501; EXP (has input TLK1) PMID:12660173; EXP PMID:14559997; EXP PMID:15659650; 10 more
- CHEK2: enables, IMP (part of response to oxidative stress; part of response to starvation; part of positive regulation of autophagosome assembly; has input TRIM32; directly positively regulates ubiquitin protein ligase activity) PMID:37943659; IEA
- CIITA: enables, EXP PMID:24036077; IEA
- CILK1: enables, EXP PMID:10699974; EXP PMID:19185282; IEA
- CLK1: enables, EXP PMID:10480872; IEA
- CSNK1A1: enables, EXP PMID:11955436; EXP PMID:22017875; EXP PMID:22017877; IEA
- CSNK1D: enables, IDA PMID:12270943; EXP PMID:14761950; IDA PMID:16618118; EXP PMID:17562708; 11 more
- CSNK2A1: enables, EXP PMID:18411307; EXP PMID:18583988; EXP PMID:18678890; EXP PMID:20545769; 10 more
- CSNK2A2: enables, EXP PMID:11239457; EXP PMID:20545769; EXP PMID:21482717; EXP PMID:30898438; 1 more
- DAPK2: enables, EXP PMID:10376525; EXP PMID:26047703; IEA
- DAPK3: enables, EXP PMID:10356987; EXP PMID:11384979; EXP PMID:11781833; EXP PMID:15096528; 3 more
- DYRK1A: enables, EXP PMID:20981014; EXP PMID:22998443; EXP PMID:23665168; EXP PMID:24239188; 3 more
- DYRK3: enables, EXP PMID:23415227; EXP PMID:29634919; EXP PMID:29973724; EXP PMID:9748265; 1 more
- EIF2AK1: enables, EXP PMID:32132707; EXP PMID:38340717; IEA
- EIF2AK3: enables, EXP PMID:10026192; EXP PMID:10677345; IEA
- ERN1: enables, EXP PMID:21317875; EXP PMID:9637683; IEA
- ERN2: enables, EXP PMID:11175748; IEA
- FAM20C: enables, EXP PMID:22582013; EXP PMID:23754375; EXP PMID:25789606; EXP PMID:29858230; 3 more
- FASTK: enables, EXP PMID:7544399; IEA
- GSK3A: enables, EXP PMID:22539723; IEA
- GSK3B: enables, EXP PMID:17050006; EXP PMID:17681942; EXP PMID:21343617; EXP PMID:22539723; 5 more
- HASPIN: enables, EXP PMID:19918049; EXP PMID:19918057; IEA
- HIPK2: enables, EXP PMID:33591310; IEA
- IKBKB: enables, EXP PMID:25326418; IEA
- KSR2: enables, EXP PMID:21441910; IEA
- LATS1: enables, EXP PMID:10518011; EXP PMID:15122335; EXP PMID:39173637; IEA
- LATS2: enables, EXP PMID:10871863; EXP PMID:39173637; IEA
- LIMK1: enables, EXP PMID:22328514; IEA
- LIMK2: enables, EXP PMID:22328514; EXP PMID:8537403; IEA
- LMTK3: enables, EXP PMID:21602804; IEA
- LRRK2: enables, EXP PMID:26824392; EXP PMID:27830463; EXP PMID:28720718; EXP PMID:29125462; 4 more
- MAK: enables, EXP PMID:12084720; EXP PMID:21986944; IEA
- MAP2K2: enables, EXP PMID:10409742; IEA
- MAP2K3: enables, EXP PMID:8622669; IEA
- MAP3K11: enables, IDA PMID:8195146; IEA
- MAP3K13: enables, IDA PMID:9353328; IEA
- MAP3K15: enables, EXP PMID:20362554; EXP PMID:26732173; IEA
- MAP3K20: enables, EXP PMID:11836244; EXP PMID:14521931; EXP PMID:26999302; EXP PMID:32289254; 3 more
- MAP3K5: enables, EXP PMID:26095851; IEA
- MAP3K7: enables, EXP PMID:10094049; EXP PMID:10838074; EXP PMID:12589052; EXP PMID:37832545; 1 more
- MAP4K1: enables, EXP PMID:8824585; IEA
- MAP4K2 (mitogen-activated protein kinase kinase kinase kinase 2): enables, EXP PMID:7515885; IEA
- MAP4K3: enables, EXP PMID:9275185; IEA
- MAP4K4: enables, EXP PMID:9890973; IEA
- MAP4K5: enables, EXP PMID:9038372; IEA
- MAPK1: enables, EXP PMID:26942675; ISS; IEA
- MAPK11: enables, EXP PMID:35857590; IEA
- MAPK12: enables, EXP PMID:10212242; IEA
- MAPK14: enables, EXP PMID:11010976; EXP PMID:35857590; IEA
- MAPK3: enables, EXP PMID:35216969; ISS; IEA
- MAPK8: enables, EXP PMID:10747973; EXP PMID:10856240; EXP PMID:11062067; EXP PMID:15141161; 17 more
- MAPK9: enables, EXP PMID:11062067; EXP PMID:15805466; EXP PMID:17189706; EXP PMID:17525747; 9 more
- MARK1: enables, EXP PMID:14976552; IEA
- MARK2 (microtubule affinity regulating kinase 2): enables, EXP PMID:14976552; IDA PMID:39284914; IEA
- MARK3: enables, EXP PMID:12941695; EXP PMID:16822840; EXP PMID:16980613; IEA
- MAST3: enables, IDA PMID:28167675; IDA PMID:28613156; IEA
- MKNK1: enables, EXP PMID:11463832; EXP PMID:9155018; IEA
- MKNK2: enables, EXP PMID:11463832; IEA
- MTOR: enables, EXP PMID:12087098; EXP PMID:12150925; EXP PMID:12231510; EXP PMID:15268862; 14 more
- NEK1: enables, EXP PMID:20230784; IEA
- NEK11 (NIMA related kinase 11): enables, EXP PMID:12154088; EXP PMID:15161910; IEA
- NEK6: enables, EXP PMID:11516946; EXP PMID:14563848; EXP PMID:19001501; IEA
- NEK7: enables, EXP PMID:19941817; EXP PMID:26522158; EXP PMID:31409757; IEA
- NEK9: enables, EXP PMID:11864968; EXP PMID:12101123; IEA
- NIM1K: enables, EXP PMID:15733851; IEA
- NLK: enables, EXP PMID:26588989; IEA
- NME1 (NME/NM23 nucleoside diphosphate kinase 1): enables, EXP PMID:8529641; IEA
- NME7: enables, EXP PMID:34764205; IEA
- NUAK2: enables, EXP PMID:14575707; EXP PMID:14976552; IEA
- OXSR1: enables, EXP PMID:14707132; EXP PMID:21321328; IEA
- PAK1: enables, EXP PMID:10551809; EXP PMID:17420447; EXP PMID:20417602; EXP PMID:22153498; 2 more
- PAK2: enables, EXP PMID:15234964; EXP PMID:21177766; EXP PMID:21317288; EXP PMID:21555521; 4 more
- PDPK1: enables, EXP PMID:9368760; IEA
- PGK1: enables, EXP PMID:26942675; IEA
- PIK3CB: enables, IDA PMID:12502714; IEA
- PIK3CG: enables, IDA PMID:12502714; EXP PMID:16094730; IEA
- PIKFYVE: enables, EXP PMID:33098764; IEA
- PIM1: enables, EXP PMID:15525646; EXP PMID:15657054; EXP PMID:15808862; EXP PMID:31548394; 2 more
- PINK1 (PTEN induced kinase 1): enables, EXP PMID:18957282; EXP PMID:24660806; EXP PMID:24751536; EXP PMID:24784582; 2 more
- PKN2: enables, TAS; IEA
- PLK1: enables, EXP PMID:11202906; EXP PMID:12207013; IDA (has input STK3; directly positively regulates protein serine/threonine kinase activity) PMID:21723128; EXP PMID:21880710; 5 more
- PLK4: enables, EXP PMID:16244668; EXP PMID:18239451; EXP PMID:19164942; IEA
- PRKAA1: enables, EXP PMID:31492851; EXP PMID:32029622; EXP PMID:36732624; EXP PMID:37079666; 2 more
- PRKAA2: enables, EXP PMID:28552616; EXP PMID:32029622; EXP PMID:36732624; EXP PMID:37079666; 1 more
- PRKACA: enables, EXP PMID:15178447; EXP PMID:21812984; EXP PMID:21852232; IDA (part of intracellular potassium ion homeostasis; occurs in cytoplasm; has input ZNRF2) PMID:22797923; 3 more
- PRKACB: enables, EXP PMID:12420224; IEA
- PRKCB (protein kinase C beta): enables, EXP PMID:20228790; EXP PMID:25982116; EXP PMID:40246981; IEA
- PRKCD: enables, IDA PMID:17303575; EXP PMID:18285462; EXP PMID:34593629; IEA
- PRKCE: enables, EXP PMID:21806543; EXP PMID:34593629; IEA
- PRKCH: enables, EXP PMID:34593629; IEA
- PRKCQ: enables, EXP PMID:23509302; EXP PMID:34593629; IEA
- PRKCZ: enables, EXP PMID:15084291; EXP PMID:15324659; IEA
- PRKD1: enables, IGI with PRKD2 (occurs in endothelial cell of umbilical vein; has input HSPB1; occurs in endothelial cell of umbilical vein; has input HDAC5) PMID:20497126; IEA
- PRKD2: enables, EXP PMID:11062248; EXP PMID:12058027; EXP PMID:17962809; IGI with PRKD1 (occurs in endothelial cell of umbilical vein; has input HSPB1; occurs in endothelial cell of umbilical vein; has input HDAC5) PMID:20497126; 2 more
- PRKDC (protein kinase, DNA-activated, catalytic subunit): enables, EXP PMID:15262962; EXP PMID:29478807; EXP PMID:32103174; IEA
- PRKG2: enables, IMP PMID:33106379; IEA
- PSKH1: enables, EXP PMID:39132680; IEA
- RAF1 (Raf-1 proto-oncogene, serine/threonine kinase): enables, EXP PMID:17603483; IEA
- RIOK1 (RIO kinase 1): enables, EXP PMID:22072790; IEA
- RIOK2: enables, EXP PMID:19564402; EXP PMID:21880710; IEA
- RIOK3: enables, EXP PMID:25865883; IEA
- RIPK1 (receptor interacting serine/threonine kinase 1): enables, EXP PMID:23473668; EXP PMID:30988283; EXP PMID:31827280; EXP PMID:8612133; 1 more
- RIPK2: enables, EXP PMID:16824733; IEA
- RIPK3: enables, EXP PMID:19524513; EXP PMID:22265413; IEA
- ROCK1 (Rho associated coiled-coil containing protein kinase 1): enables, EXP PMID:10436159; EXP PMID:10652353; EXP PMID:11018042; EXP PMID:23093407; 2 more
- RPS6KA3: enables, EXP PMID:17213202; IEA
- RPS6KA4: enables, EXP PMID:9792677; IEA
- RPS6KA5: enables, EXP PMID:12628924; EXP PMID:9687510; EXP PMID:9873047; IEA
- RPS6KB1: enables, EXP PMID:15899889; EXP PMID:17936702; EXP PMID:18952604; EXP PMID:19085255; 2 more
- SIK1 (salt inducible kinase 1): enables, EXP PMID:14976552; EXP PMID:18348280; EXP PMID:29211348; IEA
- SIK2: enables, EXP PMID:14976552; IDA (part of positive regulation of ERAD pathway; occurs in endoplasmic reticulum membrane; has input VCP; directly positively regulates ATP hydrolysis activity) PMID:24129571; IEA
- SIK3: enables, EXP PMID:30232230; IEA
- SNRK (SNF related kinase): enables, EXP PMID:12234663; EXP PMID:15733851; IEA
- SRPK1: enables, EXP PMID:11509566; EXP PMID:12134018; EXP PMID:12565829; EXP PMID:14555757; 4 more
- SRPK2: enables, EXP PMID:12134018; EXP PMID:18559500; EXP PMID:9472028; ISS; 1 more
- STK10: enables, EXP PMID:18239682; IEA
- STK11: enables, IDA (has input PRKAA2; directly positively regulates AMP-activated protein kinase activity) PMID:14976552; IDA (has input PRKAA1; directly positively regulates AMP-activated protein kinase activity) PMID:14976552; IEA
- STK26: enables, EXP PMID:11641781; EXP PMID:29232556; IEA
- STK3: enables, EXP PMID:15688006; IEA
- STK38: enables, EXP PMID:12493777; IEA
- STK4: enables, EXP PMID:18328708; IEA
- TBK1: enables, EXP PMID:10783893; EXP PMID:14703513; EXP PMID:15367631; EXP PMID:18583960; 10 more
- TLK1: enables, EXP PMID:10523312; EXP PMID:10588641; EXP PMID:9427565; IEA
- TLK2: enables, EXP PMID:10523312; EXP PMID:12660173; EXP PMID:9427565; IEA
- TNIK: enables, EXP PMID:10521462; IEA
- TNK2: enables, EXP PMID:16257963; EXP PMID:18993068; IEA
- TNNI3K: enables, EXP PMID:12721663; IEA
- TP53RK: enables, EXP PMID:11546806; IEA
- TRPM6: enables, EXP PMID:18365021; IEA
- TRPM7: enables, EXP PMID:15485879; EXP PMID:18365021; EXP PMID:18394644; IEA
- TSSK1B: enables, EXP PMID:19530700; IEA
- TSSK2: enables, EXP PMID:20729278; IEA
- TSSK3: enables, EXP PMID:16336268; IEA
- TSSK4: enables, EXP PMID:15964553; IEA
- TSSK6: enables, EXP PMID:15870294; EXP PMID:20829357; IEA
- TTBK1: enables, EXP PMID:16923168; IGI with RNAcentral:URS0000565C8D_9606 (has input MAPT; occurs in brain) PMID:30556160; IEA
- TTBK2: enables, EXP PMID:21548880; IEA
- TTK: enables, EXP PMID:30785839; IEA
- ULK1 (unc-51 like autophagy activating kinase 1): enables, EXP PMID:18936157; EXP PMID:25126726; EXP PMID:28821708; EXP PMID:31123703; 2 more
- VRK1: enables, EXP PMID:21543316; IEA
- VRK2: enables, EXP PMID:16495336; IEA
- VRK3: enables, EXP PMID:25899223
- WNK1: enables, EXP PMID:10660600; EXP PMID:15883153; EXP PMID:16263722; EXP PMID:17190791; 4 more
- WNK3: enables, EXP PMID:17975670; IEA

Genes annotated directly: enables, IEA (175):
HIPK4, PDIK1L, CSNK1A1L, DAPK1, HIPK3, MAP3K6, CDK14, TESK1, STK16, PHKG1, MAP3K14, CDK20, CDK13, TAOK1, LRRK1, SMG1, LMTK2, RPS6KB2, CSNK1G1, OBSCN, LMTK1, PIK3CA, DCAF1, CDK19, NEK10,
PRP4K, CSNK1G2, MAP3K1, CAMKK1, MAPK13, BRSK1, PSKH2, STK25, DYRK1B, PAK4, CDK18, SGK2, MAPK15, DYRK2, HUNK, MAP3K10, MAP3K2, SLK, NEK3, EIF2AK2, CAMK1, DCLK1, SGK1, PIM2, ANKK1,
CDKL2, MAST2, ULK2, MAP3K4, MAP2K6, TESK2, SPEG, MAP3K9, PAK6, MAPKAPK3, PRKG1, MAP3K21, NUAK1, SGK3, CLK3, BUB1, DSTYK, NEK4, MAPKAPK5, CIT, KALRN, NRK, PRKCI, CDK5, IRAK4,
MELK, RSKR, CDK3, HIPK1, RPS6KA2, SBK2, STK17B, AKT3, MAP3K3, PASK, MARK4, RPS6KA1, DCLK3, PDPK2P, CLK4, IRAK1, MYO3A, PRKX, STK38L, MAP3K19, PNCK, MAP2K5, MAPK7, CDK10, MOS,
ARAF, GAK, TAF1, STK17A, CDK6, PIM3, MAST4, AURKC, DYRK4, MAP2K4, TAOK3, MASTL, PAK3, PIK3R4, NEK5, STK35, DCLK2, STK31, RPS6KA6, MAPK10, BUB1B, PRKACG, CDKL3, MAPKAPK2, STK24,
CSNK1E, AAK1, BRSK2, PKN3, CDKL5, MYLK4, CSNK1G3, SRPK3, PBK, NEK2, CAMK4, ULK3, UHMK1, STK39, PRKCA, MAP2K7, PRKD3, TRIO, CAMK1G, CAMKK2, IKBKE, PLK3, CDK17, CAMK1D, SBK1,
CDKL4, CDKL1, MAPK6, TAOK2, STK40, CLK2, MAP2K1, SBK3, NEK8, MAPK4, AKT2, CSNK2A3, DMPK, CDK8, PLK2, PRKCG, PAK5, PKMYT1, MAP3K8, CDK12, MYO3B, ALPK2, ROCK2, TTN, PKN1

Genes annotated directly: enables, ISS; IEA (17):
- STK36 (serine/threonine kinase 36)
- MINK1 (misshapen like kinase 1)
- RIPK4 (receptor interacting serine/threonine kinase 4)
- WNK2 (WNK lysine deficient protein kinase 2)
- MOK (MOK protein kinase)
- ALPK3 (alpha kinase 3)
- KSR1 (kinase suppressor of ras 1)
- STK32B (serine/threonine kinase 32B)
- MAST1 (microtubule associated serine/threonine kinase 1)
- CAMK2D (calcium/calmodulin dependent protein kinase II delta)
- WNK4 (WNK lysine deficient protein kinase 4)
- STK32C (serine/threonine kinase 32C)
- CDC42BPB (CDC42 binding protein kinase beta)
- STK32A (serine/threonine kinase 32A)
- EIF2AK4 (eukaryotic translation initiation factor 2 alpha kinase 4)
- STK33 (serine/threonine kinase 33)
- MAP3K12 (mitogen-activated protein kinase kinase kinase 12)
